glutathione-disulfide reductase (NADPH) activity
Arabidopsis thaliana, Gene Ontology annotations

Catalysis of the reaction: 2 glutathione + NADP+ = glutathione disulfide + NADPH + H+.

Identifier: GO:0004362
Synonyms: glutathione reductase activity; glutathione-disulfide reductase (NADP) activity; glutathione-disulfide reductase activity; glutathione-disulphide reductase activity
Parent terms: is a glutathione disulfide oxidoreductase activity; is a antioxidant activity; is a oxidoreductase activity, acting on a sulfur group of donors, NAD(P) as acceptor
Aspect: molecular function
Evidence codes: IDA direct assay; IEA electronic annotation; ISS sequence or structural similarity

Genes annotated directly (3):
- GR (glutathione reductase): enables, IDA; IEA; ISS
- GR1: enables, IDA PMID:19451637; IEA; ISS
- GrxC5 (Glutaredoxin family protein): enables, IDA PMID:21632542
